Factor: MLLT3 (MLLT3 super elongation complex subunit)
Organism: Homo sapiens
Source: GTRD 20.06 (part 2 of 3)
Method: at least one ChIP-seq meta-cluster of the factor in the promoter, -1000 to +100 bp from the transcription start site

Bound genes, continued:
ENSG00000260213, ENSG00000260219, ENSG00000260282, ENSG00000260285, ENSG00000260342, ENSG00000260404, ENSG00000260475, ENSG00000260493, ENSG00000260526, ENSG00000260537, ENSG00000260572, ENSG00000260657, ENSG00000260714, ENSG00000260729, ENSG00000260742, ENSG00000260778, ENSG00000260927, ENSG00000261067, ENSG00000261071, ENSG00000261202, ENSG00000261226, ENSG00000261242, ENSG00000261423, ENSG00000261437, ENSG00000261459,
ENSG00000261485, ENSG00000261717, ENSG00000261884, ENSG00000261886, ENSG00000262001, ENSG00000262633, ENSG00000262660, ENSG00000262879, ENSG00000263020, ENSG00000263212, ENSG00000263307, ENSG00000263627, ENSG00000263809, ENSG00000263884, ENSG00000263934, ENSG00000263963, ENSG00000264148, ENSG00000264187, ENSG00000264300, ENSG00000264538, ENSG00000264668, ENSG00000265008, ENSG00000265257, ENSG00000265401, ENSG00000265818,
ENSG00000266202, ENSG00000266865, ENSG00000266891, ENSG00000266913, ENSG00000266929, ENSG00000266933, ENSG00000267001, ENSG00000267002, ENSG00000267140, ENSG00000267165, ENSG00000267179, ENSG00000267228, ENSG00000267268, ENSG00000267278, ENSG00000267314, ENSG00000267334, ENSG00000267340, ENSG00000267422, ENSG00000267475, ENSG00000267477, ENSG00000267519, ENSG00000267598, ENSG00000267699, ENSG00000267740, ENSG00000267750,
ENSG00000267751, ENSG00000267986, ENSG00000268061, ENSG00000268133, ENSG00000268266, ENSG00000268750, ENSG00000268784, ENSG00000268804, ENSG00000268858, ENSG00000269038, ENSG00000269054, ENSG00000269069, ENSG00000269139, ENSG00000269237, ENSG00000269303, ENSG00000269476, ENSG00000269533, ENSG00000269590, ENSG00000269921, ENSG00000269961, ENSG00000270024, ENSG00000270177, ENSG00000270562, ENSG00000270604, ENSG00000270673,
ENSG00000270761, ENSG00000270775, ENSG00000271040, ENSG00000271099, ENSG00000271361, ENSG00000271380, ENSG00000271576, ENSG00000271581, ENSG00000271714, ENSG00000271784, ENSG00000271853, ENSG00000271949, ENSG00000271991, ENSG00000272086, ENSG00000272145, ENSG00000272146, ENSG00000272162, ENSG00000272192, ENSG00000272205, ENSG00000272269, ENSG00000272277, ENSG00000272384, ENSG00000272410, ENSG00000272525, ENSG00000272562,
ENSG00000272617, ENSG00000272645, ENSG00000272662, ENSG00000272663, ENSG00000272677, ENSG00000272679, ENSG00000272721, ENSG00000272734, ENSG00000272741, ENSG00000272752, ENSG00000272853, ENSG00000272869, ENSG00000272888, ENSG00000272894, ENSG00000272916, ENSG00000272933, ENSG00000272980, ENSG00000273004, ENSG00000273025, ENSG00000273106, ENSG00000273137, ENSG00000273154, ENSG00000273249, ENSG00000273269, ENSG00000273270,
ENSG00000273341, ENSG00000273345, ENSG00000273432, ENSG00000273472, ENSG00000273571, ENSG00000273596, ENSG00000273674, ENSG00000273677, ENSG00000273784, ENSG00000273961, ENSG00000274322, ENSG00000274430, ENSG00000274760, ENSG00000274798, ENSG00000275406, ENSG00000275559, ENSG00000275592, ENSG00000275674, ENSG00000276030, ENSG00000276089, ENSG00000276109, ENSG00000276141, ENSG00000276496, ENSG00000276609, ENSG00000276784,
ENSG00000276991, ENSG00000277108, ENSG00000277142, ENSG00000277502, ENSG00000277599, ENSG00000277602, ENSG00000277966, ENSG00000277986, ENSG00000278013, ENSG00000278020, ENSG00000278050, ENSG00000278144, ENSG00000278200, ENSG00000278217, ENSG00000278275, ENSG00000278334, ENSG00000278773, ENSG00000278791, ENSG00000278822, ENSG00000278901, ENSG00000278922, ENSG00000278952, ENSG00000279030, ENSG00000279035, ENSG00000279048,
ENSG00000279069, ENSG00000279114, ENSG00000279140, ENSG00000279212, ENSG00000279227, ENSG00000279243, ENSG00000279257, ENSG00000279259, ENSG00000279306, ENSG00000279329, ENSG00000279390, ENSG00000279407, ENSG00000279430, ENSG00000279452, ENSG00000279491, ENSG00000279576, ENSG00000279584, ENSG00000279609, ENSG00000279628, ENSG00000279691, ENSG00000279692, ENSG00000279744, ENSG00000279799, ENSG00000279879, ENSG00000279901,
ENSG00000280046, ENSG00000280161, ENSG00000280187, ENSG00000280211, ENSG00000280233, ENSG00000280255, ENSG00000280303, ENSG00000280331, ENSG00000280417, ENSG00000280426, ENSG00000280440, ENSG00000280530, ENSG00000280671, ENSG00000280717, ENSG00000280916, ENSG00000280987, ENSG00000281010, ENSG00000281311, ENSG00000281348, ENSG00000281501, ENSG00000281584, ENSG00000281873, ENSG00000282278, ENSG00000282501, ENSG00000282682,
ENSG00000282827, ENSG00000282885, ENSG00000282988, ENSG00000282996, ENSG00000283064, ENSG00000283189, ENSG00000283208, ENSG00000283321, ENSG00000283411, ENSG00000283445, ENSG00000283467, ENSG00000283549, ENSG00000283563, ENSG00000283590, ENSG00000283620, ENSG00000283635, ENTPD1-AS1, ENTPD3-AS1, ENY2, EOGT, EOLA1, EOLA1-DT, EP300-AS1, EP400, EPAS1,
EPB41, EPB41L5, EPC1, EPC2, EPCIP-AS1, EPDR1, EPHB4, EPHB6, EPM2A, EPM2A-DT, EPM2AIP1, EPRS1, EPS15, EPS15-AS1, EPS8, ERAP1, ERBB2, ERBIN, ERC1, ERCC4, ERCC5, ERCC6, ERCC6L2, ERCC6L2-AS1, ERCC8,
ERF, ERG28, ERGIC2, ERGIC3, ERH, ERI1, ERI2, ERICH6, ERLEC1, ERLIN1, ERLIN2, ERMARD, ERMP1, ERO1B, ERP29, ERP44, ERV3-1, ERVK3-1, ESCO1, ESCO2, ESRP1, ESYT1, ESYT2, ETF1, ETFB,
ETFDH, ETFRF1, ETNK1, ETNK1-DT, ETS1, ETV1, ETV2, ETV4, ETV5, ETV6, ETV7, EVA1B, EVI2A, EVI5, EVL, EWSR1, EXD1, EXD2, EXD3, EXO1, EXO5, EXOC1, EXOC2, EXOC6, EXOC7,
EXOC8, EXOSC3, EXOSC4, EXOSC5, EXOSC7, EXOSC8, EXOSC9, EXT1, EXTL3, EZH2, EZR, F2RL3, F8, FAABTP, FAAP100, FABP5, FABP5P3, FADD, FADS1, FADS2, FAF2, FAIM, FAM117A, FAM117B, FAM120A,
FAM120AOS, FAM120B, FAM120C, FAM131B-AS2, FAM133B, FAM13A, FAM13B, FAM149B1, FAM161A, FAM161B, FAM162A, FAM169A, FAM171B, FAM174A, FAM174A-DT, FAM174B, FAM174C, FAM184A, FAM187A, FAM193A, FAM204A, FAM216A, FAM219A, FAM219B, FAM221A,
FAM222B, FAM227A, FAM227B, FAM229A, FAM229B, FAM234A, FAM241B, FAM32A, FAM47E, FAM47E-STBD1, FAM76A, FAM76B, FAM86C1P, FAM86EP, FAM89B, FAM8A1, FAM91A1, FANCB, FANCD2, FANK1, FAR1, FAR2, FARS2, FARSA, FASTKD1,
FASTKD2, FASTKD3, FASTKD4, FBF1, FBH1, FBRS, FBRSL1, FBXL12, FBXL13, FBXL14, FBXL17, FBXL18, FBXL19, FBXL19-AS1, FBXL20, FBXL5, FBXL6, FBXL9P, FBXO10, FBXO11, FBXO15, FBXO22, FBXO24, FBXO25, FBXO28,
FBXO30, FBXO31, FBXO32, FBXO33, FBXO34, FBXO34-AS1, FBXO36, FBXO38, FBXO4, FBXO42, FBXO43, FBXO45, FBXO46, FBXO48, FBXO7, FBXO8, FBXO9, FBXW11, FBXW2, FBXW4, FBXW5, FBXW7, FBXW8, FBXW9, FCHO1,
FCHSD2, FCMR, FDPS, FDXACB1, FEM1A, FER, FERMT3, FERRY3, FGD3, FGD5-AS1, FGD6, FGF14-AS2, FGFR1, FGFR1OP2, FGGY, FHAD1, FHDC1, FHIP1B, FHL1P1, FICD, FIG4, FIP1L1, FIRRE, FIS1, FITM2,
FIZ1, FJX1, FKBP10, FKBP11, FKBP14, FKBP1A, FKBP3, FKBP4, FKBP5, FKBP8, FKBPL, FKRP, FLCN, FLI1, FLJ13224, FLJ33534, FLJ38576, FLNB, FLOT1, FLOT2, FLVCR2, FLYWCH1, FMN2, FMNL2, FMNL3,
FMO4, FMO5, FNBP1, FNDC3A, FNIP2, FNTA, FO704657.1, FOCAD, FOCAD-AS1, FOS, FOSB, FOXA3, FOXC1, FOXI3, FOXJ2, FOXJ3, FOXK1, FOXK2, FOXM1, FOXN3, FOXN3-AS1, FOXP1, FOXRED1, FOXRED2, FRAT1,
FRAT2, FRG1, FRG1-DT, FRG1HP, FRMD6, FRS2, FRS3, FSAF1, FSCN1, FSD1L, FSIP1, FSTL3, FTCDNL1, FTH1, FTSJ1, FTSJ3, FUBP1, FUBP3, FUCA1, FUNDC2, FURIN, FUT4, FUT8, FUZ, FXN,
FXR2, FYB1, FYN, FYTTD1, FZD5, FZD6, FZD7, FZD9, FZR1, G2E3, G3BP1, G3BP2, GAB1, GAB2, GABARAP, GABARAPL2, GABPA, GABPB1, GABPB2, GADD45B, GADD45GIP1, GAK, GALC, GALE, GALK2,
GALNT11, GALNT14, GALNT16, GALNT7-DT, GALT, GANC, GAPDH, GAPT, GAPVD1, GAR1, GAR1-DT, GARIN5A, GAS2, GAS5, GAS7, GATA3-AS1, GATA6, GATA6-AS1, GATAD1, GATAD2B, GATB, GATC, GATM, GBA1, GBA1LP,
GBA2, GBP3, GBP4, GCA, GCC1, GCC2, GCDH, GCFC2, GCHFR, GCLC, GCLM, GCSAML, GDF5, GDF9, GDI2, GDNF, GEMIN4, GEMIN6, GEMIN7, GEMIN8, GEN1, GET1, GET3, GET4, GFER,
GFI1B, GFM1, GFM2, GFOD1, GFOD2, GFPT1, GFUS, GGA1, GGA2, GGA3, GGACT, GGCX, GGNBP2, GGPS1, GID8, GIGYF2, GINS1, GINS2, GIPC2, GK5, GLB1, GLCCI1, GLCE, GLI1, GLIPR1,
GLIPR2, GLMN, GLO1, GLRX2, GLRX3, GLRX5, GLS2, GLT8D1, GLUD1P3, GLUL, GLYCTK, GLYR1, GMDS-DT, GMIP, GMNN, GMPPB, GMPR2, GNA13, GNA15, GNAI1, GNAI2, GNAQ, GNAS, GNAT2, GNB1,
GNB1-DT, GNB1L, GNB2, GNB4, GNE, GNG2, GNG3, GNG4, GNG5, GNG8, GNL1, GNL3, GNL3L, GNPAT, GNPNAT1, GNPTG, GOLGA1, GOLGA2, GOLGA3, GOLGA4, GOLGB1, GOLM2, GOLPH3, GON4L, GORASP1,
GOSR2, GPAA1, GPANK1, GPAT3, GPAT4, GPATCH11, GPATCH3, GPATCH4, GPBP1L1, GPCPD1, GPHN, GPHRA, GPLD1, GPN1, GPN2, GPN3, GPNMB, GPR107, GPR108, GPR137C, GPR146, GPR160, GPR176, GPR176-DT, GPR19,
GPR199P, GPR3, GPRC5B, GPSM1, GPSM3, GPT2, GPX4, GRAMD1A, GRAMD1B, GRAMD2A, GRAMD4, GRB2, GRK2, GRK4, GRK5, GRPEL1, GRPEL2, GRSF1, GS1-24F4.2, GSAP, GSE1, GSEC, GSK3A, GSK3B, GSK3B-DT,
GSN, GSPT1, GSR, GSTA4, GSTCD, GSTO2, GSTP1, GTF2A2, GTF2B, GTF2E1, GTF2F1, GTF2H1, GTF2H3, GTF2H5, GTF2I, GTF2IRD1P1, GTF3A, GTF3C1, GTF3C2, GTF3C2-AS2, GTF3C3, GTF3C4, GTF3C5, GTF3C6, GTPBP1,
GTPBP2, GTPBP3, GTPBP4, GTPBP6, GTPBP8, GUCD1, GUK1, GUSB, GUSBP1, GUSBP5, GVQW3, GXYLT1, GYPE, GYS1, H1-10, H1-2, H1-3, H2AC10P, H2AC11, H2AC12, H2AC14, H2AC15, H2AC17, H2AC20, H2AC21,
H2AC25, H2AC6, H2AC7, H2AC8, H2AZ1, H2AZ2, H2AZ2-DT, H2BC10, H2BC11, H2BC12, H2BC14, H2BC17, H2BC18, H2BC20P, H2BC21, H2BC26, H2BC3, H2BC4, H2BC5, H2BC6, H2BC7, H2BC8, H3-3A, H3-3B, H3C1,
H3C10, H3C11, H3C12, H3C8, H3C9P, H4C1, H4C13, H4C16, H4C2, H4C4, H4C8, HACD2, HACD3, HACE1, HACL1, HADH, HADHA, HADHB, HAPSTR1, HARBI1, HAS3, HAUS2, HAUS3, HAUS7, HAUS8,
HAX1, HBP1, HCCS, HCCS-DT, HCFC1, HCG18, HCG27, HCLS1, HCN3, HCP5, HDAC1, HDAC2, HDAC4, HDAC4-AS1, HDAC5, HDAC7, HDDC2, HDDC3, HDGF, HDGFL2, HDGFL3, HDHD5, HDHD5-AS1, HDIP1, HDLBP,
HEATR5B, HEBP1, HEBP2, HECTD3, HECTD4, HECW2, HELLS, HELQ, HELZ, HEMGN, HEMK1, HEMK2, HERC3, HERC4, HERPUD2, HERPUD2-AS1, HESX1, HEXA, HEXA-AS1, HEXB, HEXD, HEXIM1, HEXIM2, HFM1, HGS,
HHAT, HHEX, HIBADH, HIF1A, HIF1AN, HIGD2A, HIGD2B, HIKESHI, HINFP, HIP1, HIPK1, HIPK1-AS1, HIPK3, HIRA, HIRIP3, HIST1H3B, HIST1H3C, HIST2H2AA3, HIST2H2AA4, HIVEP2, HJURP, HJV, HK2, HK2-DT, HLA-A,
HLA-B, HLA-DMB, HLF, HLTF, HM13, HM13-AS1, HMBOX1, HMCES, HMG20B, HMGA1, HMGA2, HMGB1, HMGB2, HMGB3P22, HMGN1, HMGN2, HMGN3, HMGN5, HMGXB4, HMMR, HNRNPA1, HNRNPA2B1, HNRNPA3, HNRNPAB, HNRNPD,
HNRNPDL, HNRNPF, HNRNPH1, HNRNPH3, HNRNPK, HNRNPL, HNRNPU, HNRNPUL1, HOMER1, HOOK1, HOXA10, HOXA11, HOXA11-AS, HOXA4, HOXA7, HOXA9, HOXB3, HOXB8, HP1BP3, HPD, HPDL, HPGD, HPRT1, HPS1, HPS4,
HPS5, HPSE, HRAS, HS2ST1, hsa-mir-423, HSBP1, HSD11B1L, HSD17B1-AS1, HSD17B12, HSD17B4, HSD17B6, HSDL2, HSP90AA1, HSP90AB1, HSP90B1, HSPA14, HSPA1B, HSPA4, HSPA5, HSPA5-DT, HSPA6, HSPA8, HSPA9, HSPB1, HSPBAP1,
HSPBP1, HSPD1, HSPE1, HSPE1-MOB4, HSPH1, HTR5A, HTR7P1, HTT-AS, HUS1, HYAL3, HYCC1, HYOU1, IAH1, IARS1, IBA57, IBA57-DT, ICA1L, ICAM1, ICAM2, ICAM4, ICE1, ICE2, ICMT-DT, IDE, IDH1,
IDH2, IDH3A, IDH3B, IDS, IER3IP1, IER5, IER5L, IFI16, IFI27L1, IFIH1, IFIT5, IFITM10, IFNAR1, IFRD1, IFRD2, IFT122, IFT140, IFT38, IFT46, IFT52, IFT56, IFT57, IFT70A, IFT70B, IFT74,
IFT74-AS1, IFT80, IFT81, IGF1R, IGF2BP1, IGF2BP2, IGF2BP3, IGFBP2, IGHD1-26, IGHD4-11, IGHD6-25, IGHD7-27, IGHJ1, IGHJ1P, IGHJ2, IGHMBP2, IK, IKBKB, IKBKB-DT, IKZF1, IKZF4, IKZF5, IL10RA, IL12RB2, IL17D,
IL23A, IL27RA, IL2RB, IL34, IL4I1, IL5, IL5RA, IL6R, ILF2, ILF3, ILF3-DT, ILRUN, IMMP2L, IMP4, IMPA1, IMPA2, IMPACT, IMPDH2, INAFM1, INF2, ING1, ING4, ING5, INHA, INHBA,
INKA2, INKA2-AS1, INO80, INO80C, INO80D, INO80E, INPP1, INPP5D, INPP5E, INPP5F, INPP5K, INPPL1, INSIG1, INSIG1-DT, INSM2, INTS1, INTS10, INTS12, INTS13, INTS15, INTS2, INTS4, INTS5, INTS6, INTS6-AS1,
INTS6L-AS1, INTS7, INTS9, INTU, INVS, IP6K1, IPO11, IPO13, IPO4, IPO5, IPO7, IPO8, IPO9, IPO9-AS1, IPPK, IQCB1, IQCC, IQCE, IQCH-AS1, IQGAP2, IRAG2, IRAK1BP1, IRAK3, IRAK4, IREB2,
IRF1, IRF2, IRF2BP2, IRF2BPL, IRF5, IRF9, IRGQ, IRS2, ISCA1, ISCA2, ISCU, ISG20L2, IST1, ITFG1, ITFG2, ITFG2-AS1, ITGA4, ITGA5, ITGA6, ITGA7, ITGA9-AS1, ITGAV, ITGB2, ITGB3BP, ITGB4,
ITK, ITPKC, ITPR1-DT, ITPR2, ITPRID2, ITSN1, ITSN2, IWS1, JADE1, JADE2, JADE3, JAG1, JAGN1, JAK2, JAM3, JDP2, JKAMP, JMJD1C, JMJD6, JMJD7, JMJD7-PLA2G4B, JMJD8, JMY, JOSD1, JPX,
JRK, JSRP1, JTB, JUN, JUND, JUP, KANK1, KANSL1L, KANSL2, KANSL3, KAT14, KAT2B, KAT5, KAT6B, KAT7, KAT8, KATNAL1, KATNAL2, KATNB1, KATNBL1, KAZALD1, KAZALD1-DT, KBTBD2, KBTBD3, KBTBD4,
KCMF1, KCNAB2, KCNC4, KCNC4-DT, KCNG3, KCNH1, KCNH4, KCNIP2, KCNIP2-AS1, KCNIP4, KCTD10, KCTD12, KCTD13, KCTD15, KCTD16, KCTD17, KCTD2, KCTD20, KCTD21-AS1, KCTD5, KCTD7, KDELR1, KDM1B, KDM2A, KDM2B,
KDM3B, KDM4A, KDM4C, KDM5A, KDM5B, KDM5C, KDM5D, KDM6A, KDM7A, KDM7A-DT, KDSR, KDSR-DT, KEAP1, KEL, KHDC1, KHDC1-AS1, KHDC4, KHDRBS1, KHK, KHNYN, KHSRP, KIAA0232, KIAA0319L, KIAA0586, KIAA0825,
KIAA1328, KIAA1549, KIAA1586, KIAA1614, KIAA1671, KIF14, KIF15, KIF16B, KIF18A, KIF18B, KIF1B, KIF20B, KIF22, KIF23, KIF23-AS1, KIF26B, KIF26B-AS1, KIF2A, KIF2C, KIF6, KIF9, KIFAP3, KIFC1, KIRREL3, KLF10,
KLF11, KLF2-DT, KLF3, KLF4, KLF5, KLF6, KLF7, KLHDC2, KLHDC4, KLHDC9, KLHL18, KLHL24, KLHL27, KLHL28, KLHL35, KLHL42, KLHL5, KLHL6, KLHL6-AS1, KLHL7, KLHL8, KLLN, KLRG2, KMO, KMT2B,
KMT2C, KMT2D, KMT2E, KMT5A, KMT5B, KMT5C, KNL1, KNTC1, KPNA1, KPNA2, KPNB1, KPNB1-DT, KPTN, KRABD2, KRABD3, KRABD5, KRAS, KRR1, KRT1, KRT10, KRT10-AS1, KRT18P55, KRT8P12, KRTAP19-2, KRTAP9-6,
KRTCAP2, KXD1, KYAT1, L2HGDH, L3HYPDH, L3MBTL3, LACC1, LACTB2, LAIR1, LAMC3, LAMP1, LAMTOR1, LAMTOR3, LAMTOR5, LAMTOR5-AS1, LAP3, LARP1, LARP4, LARP7, LARS1, LARS2, LBH, LBHD1, LBR, LCA5,
LCLAT1, LCORL, LCP1, LDAH, LDB1, LDHA, LDHB, LDLR, LDLRAD4, LEMD2, LENG8, LENG8-AS1, LENG9, LEPR, LEPROTL1, LETM1, LETMD1, LGALS8, LGALS8-AS1, LGR4, LHX2, LHX6, LIAS, LIAT1, LIG1,
LIG4, LIMD1, LIMD2, LIMS1, LIN28B, LIN28B-AS1, LIN9, LINC-PINT, LINC00114, LINC00324, LINC00339, LINC00426, LINC00467, LINC00507, LINC00658, LINC00667, LINC00682, LINC00847, LINC00853, LINC00863, LINC00877, LINC00881, LINC00885, LINC00886, LINC00921,
LINC00933, LINC01089, LINC01116, LINC01121, LINC01132, LINC01140, LINC01144, LINC01215, LINC01336, LINC01353, LINC01410, LINC01426, LINC01431, LINC01547, LINC01569, LINC01635, LINC01779, LINC01816, LINC01852, LINC01970, LINC02285, LINC02310, LINC02323, LINC02324, LINC02352,
LINC02458, LINC02482, LINC02709, LINC02733, LINC02739, LINC02777, LINC02912, LINC02980, LINC02981, LINC03009, LINC03011, LINC03014, LINC03015, LINC03100, LINC03143, LIPA, LIPE, LIPT1, LITAF, LIX1L-AS1, LLGL2, LLPH, LLPH-DT, LMAN1, LMAN2,
LMBR1, LMBRD1, LMF2, LMNA, LMNTD2, LMO2, LMO4, LMO7, LMO7-AS1, LNCATV, LNCEGFL7OS, LNCOC1, LNP1, LNPEP, LOC100287290, LOC100287355, LOC100288637, LOC100506235, LOC100652758, LOC100996437, LOC100996660, LOC101926907, LOC101927269, LOC101927609, LOC101927687,
LOC101927702, LOC101927793, LOC101928053, LOC101929270, LOC101929488, LOC101929566, LOC101929609, LOC101929657, LOC102724719, LOC105369147, LOC105369167, LOC105369728, LOC105370532, LOC105370921, LOC105371083, LOC105371430, LOC105372430, LOC105372480, LOC105374235, LOC105377155, LOC107984948, LOC115308161, LOC124900193, LOC124900275, LOC124900306,
LOC124900339, LOC124900372, LOC124901355, LOC124901582, LOC124902280, LOC124902453, LOC124902769, LOC124903031, LOC124903629, LOC124903667, LOC124903852, LOC124904039, LOC124904154, LOC124904695, LOC124904890, LOC124904917, LOC124906209, LOC124906712, LOC124907725, LOC127814295, LOH12CR2, LONP1, LONP2, LONRF1, LOXL1-AS1,
LPAR1, LPAR2, LPAR3, LPCAT4, LPIN2, LPXN, LRATD2, LRBA, LRCH1, LRCH3, LRCH4, LRGUK, LRIF1, LRIG1, LRMDA, LRP10, LRP1B, LRP3, LRP6, LRR1, LRRC1, LRRC14, LRRC23, LRRC27, LRRC28,
LRRC3-DT, LRRC37A3, LRRC37A5P, LRRC37B, LRRC40, LRRC41, LRRC45, LRRC47, LRRC51, LRRC57, LRRC61, LRRC63, LRRC70, LRRC71, LRRC8A, LRRC8B, LRRC8C, LRRC8C-DT, LRRC8D, LRRFIP1, LRRFIP2, LRRIQ3, LRRK2, LRSAM1, LSG1,
LSM1, LSM12, LSM14A, LSM3, LSM5, LSM7, LSM8, LSR, LST1, LTA4H, LTAP1, LTBP3, LTBP4, LTN1, LTV1, LUC7L, LUZP1, LY75, LY75-CD302, LYN, LYPLAL1, LYPLAL1-DT, LYRM1, LYRM4, LYRM9,
LYSET, LYSMD1, LYSMD3, LZIC, LZTFL1, LZTR1, LZTS3, M6PR, MACF1, MACIR, MACO1, MACROD1, MAD1L1, MAD2L1BP, MADCAM1, MADD, MAEA, MAF1, MAGEF1, MAGIX, MAGOH, MAGOH-DT, MAGOHB, MAIP1, MAK16,
MALAT1, MAML1, MAML2, MAML3, MAN1A1, MAN1A2, MAN1B1, MAN2A2, MAN2B2, MAN2C1, MANBA, MAP1LC3B, MAP2, MAP2K4, MAP2K7, MAP3K10, MAP3K11, MAP3K12, MAP3K13, MAP3K7, MAP3K8, MAP4K1, MAP4K1-AS1, MAP4K3, MAP4K3-DT,
MAP4K4, MAP4K5, MAP6D1, MAP7D1, MAPK1, MAPK10, MAPK14, MAPK1IP1L, MAPK6, MAPK6-DT, MAPK8, MAPK8IP3, MAPKAP1, MAPKAPK5, MAPKAPK5-AS1, MAPKBP1, MAPRE2, MARCHF10, MARCHF2, MARCHF5, MARCHF6, MARCHF6-DT, MARCHF7, MARCHF8, MARF1,
MARK2, MARK3, MARK4, MARVELD1, MASCRNA, MAST1, MAST2, MASTL, MAT2A, MATCAP2, MATN1, MATN1-AS1, MATR3, MAU2, MAVS, MAX, MAZ, MBD1, MBD3L1, MBD5, MBD6, MBL1P, MBNL1, MBNL1-AS1, MBNL3,
MBOAT7, MCAT, MCCC1, MCCC2, MCEE, MCFD2, MCL1, MCM2, MCM3AP, MCM4, MCM5, MCM7, MCM8, MCM8-AS1, MCM9, MCOLN1, MCPH1, MCPH1-DT, MCRIP2, MCRS1, MCTP1, MCU, MDC1, MDGA1, MDH1,
MDH1B, MDK, MDM2, MDM4, ME2, ME3, MEAF6, MECOM, MECR, MED1, MED13, MED13L, MED14, MED15, MED18, MED20, MED22, MED23, MED25, MED28, MED28-DT, MED29, MED30, MED31, MED6,
MEF2A, MEF2C, MEF2C-AS1, MEF2C-AS2, MEF2D, MEGF9, MEIOC, MEIS1, MELTF, MELTF-AS1, MEMO1, MEPCE, METAP1, Metazoa_SRP, METTL1, METTL13, METTL14, METTL14-DT, METTL16, METTL17, METTL21A, METTL22, METTL23, METTL25, METTL25B,
METTL26, METTL2A, METTL2B, METTL3, METTL9, MEX3B, MEX3C, MFAP1, MFAP4, MFF, MFF-DT, MFGE8, MFN2, MFNG, MFSD1, MFSD11, MFSD12, MFSD6, MGA, MGAT1, MGAT2, MGAT4B, MGC16275, MGMT, MGST3,
MIA2, MIA2-AS1, MIATNB, MIB1, MIB2, MICAL3, MICALL1, MICOS10-DT, MICU1, MICU2, MICU3, MIDEAS-AS1, MIDN, MIEF1, MIEN1, MIER1, MIIP, MILIP, MILR1, MIMS1, MINCR, MINDY2, MINDY2-DT, MINPP1, MIOS,
MIR1302-3, MIR130AHG, MIR142HG, MIR1538, MIR17HG, MIR181A2, MIR1915, MIR2113HG, MIR23A, MIR27A, MIR3124, MIR3142HG, MIR3143, MIR3153, MIR3180-4, MIR3180-5, MIR3188, MIR3190, MIR3613, MIR3651, MIR3661, MIR3678, MIR3913-1, MIR3939, MIR4273,
MIR4434, MIR4435-2HG, MIR4453HG, MIR4466, MIR4479, MIR4482, MIR4487, MIR4512, MIR4515, MIR4522, MIR4528, MIR4638, MIR4672, MIR4674, MIR4706, MIR4727, MIR4733, MIR4734, MIR5087, MIR5091, MIR5188, MIR548AL, MIR548AW, MIR5689HG, MIR5696,
MIR5787, MIR6090, MIR616, MIR638, MIR6781, MIR6790, MIR8078, MIR99AHG, MIRLET7I, MIRLET7IHG, MIS12, MIS18A, MIX23, MKI67, MKKS, MKLN1, MKLN1-AS, MKNK1, MKNK2, MKRN1, MKRN2, MKRN3, MKS1, MKX, MLEC,
MLF2, MLH1, MLLT1, MLLT10, MLLT3, MLLT6, MLST8, MLXIP, MLYCD, MMACHC, MMGT1, MMP16, MMP24OS, MMS19, MMS22L, MMUT, MNAT1, MND1, MNT, MOAP1, MOB1A, MOB3A, MOB3B, MOCOS, MOCS3,
MOK, MON1A, MON1B, MORC2, MORF4L1, MORF4L2, MOSPD2, MOSPD3, MOV10, MOXD1, MPC1, MPC2, MPDU1, MPDU1-AS1, MPG, MPHOSPH10, MPO, MPPE1, MPPED2, MPST, MPV17, MR1, MRE11, MRFAP1, MRFAP1L2,
MRGPRG-AS1, MRNIP-DT, MRPL1, MRPL12, MRPL13, MRPL16, MRPL17, MRPL18, MRPL20, MRPL20-AS1, MRPL21, MRPL27, MRPL28, MRPL3, MRPL32, MRPL34, MRPL35, MRPL36, MRPL38, MRPL4, MRPL40, MRPL42, MRPL44, MRPL47, MRPL48,
MRPL50, MRPL51, MRPL52, MRPL53, MRPL54, MRPL55, MRPL57, MRPL58, MRPS10, MRPS15, MRPS16, MRPS18B, MRPS18C, MRPS2, MRPS21, MRPS23, MRPS24, MRPS27, MRPS31, MRPS31P5, MRPS34, MRPS35, MRPS5, MRPS7, MRPS9,
MRTFA, MS4A14, MS4A7, MSH3, MSH6, MSI2, MSL1, MSL2, MSL3, MSMP, MST1, MT-ATP6, MT-CO1, MT-CO3, MT-ND1, MT-ND3, MT-ND4, MT-ND4L, MT-ND5, MT-ND6, MT-RNR1, MT-TA, MT-TC, MT-TE, MT-TF,
MT-TG, MT-TH, MT-TL1, MT-TL2, MT-TN, MT-TP, MT-TQ, MT-TR, MT-TS2, MT-TT, MT-TW, MT-TY, MTA2, MTA3, MTAP, MTATP6P1, MTATP8P1, MTBP, MTCH2, MTCO1P12, MTCO2P12, MTCO3P12, MTCP1, MTDH, MTERF2,
MTERF3, MTERF4, MTF1, MTF2, MTFR2, MTHFD1L, MTHFD2, MTHFD2L, MTHFS, MTIF2, MTMR10, MTMR12, MTMR3, MTMR4, MTMR9, MTMR9P1, MTNAP1, MTND5P11, MTO1, MTPAP, MTPN, MTR, MTRES1, MTREX, MTRF1L,
MTRFR, MTRR, MTSS2, MTTP, MTX1, MTX3, MUC1, MUS81, MUTYH, MXD1, MXD4, MXI1, MYADM, MYB, MYBBP1A, MYBL1, MYC, MYCBP, MYCBP2-AS1, MYCNOS, MYEF2, MYG1, MYH10, MYL11, MYL12-AS1,
MYL12A, MYL12B, MYL5, MYL6B, MYL6B-AS1, MYLIP, MYNN, MYO18A, MYO19, MYO1B, MYO5C, MYO9A, MYO9B, MZF1, MZT2A, MZT2B, N4BP2, NAA15, NAA16, NAA20, NAA38, NAA50, NAA50P2, NAA60, NAA80,
NAAA, NABP2, NADK2, NAF1, NAGA, NAGK, NAGLU, NAGPA, NAGPA-AS1, NALT1, NANOS1, NANOS3, NANS, NAP1L1, NAP1L4, NAPA, NAPEPLD, NAPG, NARF, NARF-AS2, NAT10, NAT14, NAXD, NBEAL1, NBN,
NBPF1, NBPF25P, NBR1, NBR2, NCALD, NCAM2, NCAPD2, NCAPG2, NCAPH2, NCBP1, NCBP2, NCBP2AS2, NCBP3, NCDN, NCEH1, NCK1, NCK1-DT, NCKAP1L, NCKAP5L, NCKIPSD, NCLN, NCOA3, NCOA5, NCOA6, NCOA7,
NCSTN, NDE1, NDEL1, NDFIP2, NDFIP2-AS1, NDOR1, NDRG1, NDRG2, NDST1, NDST2, NDUFA10, NDUFA11, NDUFA13, NDUFA2, NDUFA5, NDUFA6, NDUFA6-DT, NDUFA7, NDUFAB1, NDUFAF1, NDUFAF2, NDUFAF7, NDUFB1, NDUFB11, NDUFB2,
NDUFB2-AS1, NDUFB5, NDUFB7, NDUFB9, NDUFC1, NDUFS1, NDUFS3, NDUFS7, NDUFS8, NDUFV2, NDUFV3, NEAT1, NECAP1, NECAP2, NECTIN1, NECTIN3, NEDD1, NEDD4, NEDD8, NEDD8-MDP1, NEDD9, NEGR1, NEK3, NEK4, NELFA,
NELFB, NELFE, NEMF, NEMP2, NEMP2-DT, NENF, NEU1, NEURL4, NF1, NF2, NFAT5, NFATC1, NFATC3, NFE2L1, NFE2L1-DT, NFE2L2, NFIA, NFIC, NFKB2, NFKBIA, NFKBIZ, NFRKB, NFS1, NFU1, NFXL1,
NFYA, NFYB, NFYC, NGDN, NGLY1, NGRN, NHERF1, NHLRC2, NHLRC3, NHSL1, NICN1, NIF3L1, NIFK, NIFK-AS1, NIN, NINJ2-AS1, NIP7, NIPA1, NIPBL, NIPSNAP1, NIPSNAP2, NIPSNAP3B, NIT1, NKAIN2, NKAPD1,
NKILA, NKIRAS1, NKIRAS2, NKTR, NKX6-1, NLE1, NLRX1, NMB, NMD3, NME1, NME1-NME2, NME2, NME4, NME6, NME7, NMNAT1, NMRK1, NOB1, NOC3L, NOD1, NOL11, NOL12, NOL6, NOL7, NOM1,
NOP10, NOP14, NOP16, NOP56, NOP58, NORAD, NOSIP, NOTCH1, NOXA1, NOXO1, NPAS1, NPC1, NPC1L1, NPC2, NPHP4, NPL, NPLOC4, NPR3, NPRL2, NPTN, NR1D2, NR1H2, NR2C1, NR2C2, NR2C2AP,
NR2F1-AS1, NR2F2, NR2F6, NR3C1, NRAV, NRBP1, NRDC, NREP, NRL, NRN1, NRP2, NRROS, NRSN2, NSA2, NSD3, NSDHL, NSFL1C, NSMAF, NSMCE1, NSMCE1-DT, NSMCE2, NSMCE4A, NSRP1, NSUN2, NSUN3,
NSUN4, NSUN5, NSUN6, NT5C, NT5C2, NT5C3A, NT5DC3, NT5M, NTAN1, NTMT1, NUB1, NUBP2, NUCB2, NUCLEOLIN, NUDC, NUDCD1, NUDCD2, NUDCD3, NUDT13, NUDT16L1, NUDT17, NUDT2, NUDT21, NUDT4, NUF2,
NUFIP2, NUMBL, NUP133, NUP153, NUP155, NUP188, NUP214, NUP42, NUP43, NUP54, NUP62, NUP88, NUP98, NUS1, NUSAP1, NUTF2, NUTM1, NUTM2A-AS1, NVL, NXF1, NXPE3, NXPH3, NXT1, OARD1, OAT,
OAZ1, OBI1, OBSL1, OCIAD1, OCIAD2, OCLM, ODAD1, ODAD2, ODAD3, ODAD4, ODC1, ODF1, ODF2, ODF2L, ODR4, OGA, OGDH, OGFOD1, OGFOD2, OGFOD3, OGFR, OGG1, OGT, OIP5, OLA1,
OLFM2, OMA1, OPA1, OPLAH, OPN3, OPRL1, OR5B3, ORAI1, ORC1, ORC2, ORC4, ORC5, ORC6, ORMDL1, ORMDL3, OSBP2, OSBPL11, OSBPL3, OSBPL7, OSBPL8, OSBPL9, OSER1, OSER1-DT, OSGEP, OSM,
OSR2, OST4, OSTC, OSTF1, OSTM1, OTUB1, OTUD5, OTUD6B-AS1, OTUD7B, OVCA2, OXCT1, OXSM, OXSR1, P2RX4, P2RY12, P2RY14, P3H4, P4HB, PA2G4, PAAF1, PABPC1, PABPC1L, PABPC4, PABPN1, PACRG,
PACRGL, PACS2, PAF1, PAFAH1B1, PAFAH1B3, PAFAH2, PAICS, PAIP1, PAIP2, PAK4, PALS1, PAM, PAN2, PAN3, PANK2, PANK3, PANK4, PAPOLA, PAQR4, PAQR8, PARAIL, PARD6A, PARG, PARGP1, PARK7,
PARL, PARN, PARP1, PARP12, PARP16, PARP2, PARP6, PARP8, PARP9, PARVG, PASK, PATL1, PATL1-DT, PATL2, PATZ1, PAWRP1, PAXBP1, PAXBP1-AS1, PBRM1, PBX2, PBX3, PC, PCBD2, PCBP1, PCBP1-AS1,
PCBP2, PCCB, PCDH9, PCED1B, PCED1B-AS1, PCF11, PCGF3, PCGF5, PCID2, PCLAF, PCM1, PCMT1, PCMTD2, PCNA, PCNP, PCNT, PCNX3, PCNX4, PCNX4-DT, PCSK6, PCSK7, PCYT1A, PDAP1, PDCD10, PDCD2,
PDCD2L, PDCD5, PDCD6, PDCL3, PDE4D, PDE4D-AS1, PDE6D, PDE7A, PDE8A, PDF, PDGFA, PDGFC, PDGFRL, PDHB, PDHX, PDIA3, PDIA6, PDIK1L, PDK1, PDLIM7, PDPK1, PDPR2P, PDRG1, PDS5A, PDSS1
